microRNA set: GO0032722 positive regulation of chemokine production
Species: Homo sapiens
Database: miEAA, miRWalk GO mature

microRNAs (36):
hsa-let-7a-5p, hsa-let-7b-5p, hsa-let-7i, hsa-let-7i-5p, hsa-miR-1-3p, hsa-miR-105-5p, hsa-miR-106b-3p, hsa-miR-106b-5p, hsa-miR-107, hsa-miR-122-5p, hsa-miR-124-3p, hsa-miR-128-3p, hsa-miR-138-5p, hsa-miR-145-5p, hsa-miR-146a-5p, hsa-miR-155-5p, hsa-miR-186-5p, hsa-miR-18a-5p, hsa-miR-199b-5p, hsa-miR-19a-3p, hsa-miR-19b-3p, hsa-miR-203a-3p, hsa-miR-20a-5p, hsa-miR-20b-5p, hsa-miR-21-5p,
hsa-miR-22-3p, hsa-miR-23a-3p, hsa-miR-26a-5p, hsa-miR-27b-3p, hsa-miR-335-5p, hsa-miR-33a-5p, hsa-miR-346, hsa-miR-365a-3p, hsa-miR-424-5p, hsa-miR-519c-3p, hsa-miR-98-5p
